Set: Fenretinide
Species: Homo sapiens
Database: Harmonizome dataset CTD Gene-Chemical Interactions
Link: http://ctdbase.org/detail.go?type=chem&acc=D017313
Set type: chemical
Association: gene-chemical associations by manual literature curation
Measurement: association by literature curation

Genes (94):
TP53, BIRC2, MMP2, MAPK1, CCNA2, BAX, TNF, RB1, BCL2A1, MGMT, EIF2S1, MAP2K4, NR4A1, TUBB3, XIAP, PARP1, XRCC1, CDKN2A, PAX6, MAPK7, RARG, CASP8, TNFSF10, BCL2, TRAF1,
MAPK8, NFKBIA, CLN9, ATF4, MAPK3, PPARG, PDIA3, RARA, GAL3ST1, PTGS2, CASP10, PMAIP1, RARB, ATF3, SP1, IGF1, MAP2K3, BMP2, BAG1, MYC, BAK1, MAPK9, BCL2L1, CDKN1B, RXRA,
RBL2, CDKN1A, CASP7, VEGFA, NFKB1, YWHAQ, CFLAR, JAK1, EIF2A, JUN, CASP9, ACP5, CCND1, CASP3, DDIT3, LCN2, CASP2, BID, BBC3, TNFRSF10B, ELF3, HSPB1, TTR, AKT1, NR1I2,
RBP4, ELK1, ERCC1, KRT18, MMP9, CANX, GRB2, ANPEP, KRT8, RELA, ALB, CALR, NCF2, HSPA5, HMOX1, GDF15, IL24, MAP2K6, MAPK14
